Organism: Caenorhabditis elegans
Source: WormEnrichr library GO Biological Process GeneRIF Predicted zscore
Set type: genes predicted for the term from their co-expression with genes already linked to it

Genes (200):
cku-70, smc-6, F26G1.1, orc-4, mbtr-1, C50E3.5, zyg-11, C27D8.4, meg-1, B0205.9, K12D12.5, npp-10, daf-18, zim-2, fbxa-206, mip-2, pig-1, brf-1, pos-1, ztf-1, tcab-1, hrpk-2, him-1, cpb-3, F52B5.2,
trcs-2, zif-1, gras-1, C16C8.16, act-2, cyb-2.1, bath-30, edc-3, dscc-1, Y43E12A.3, C28A5.1, gon-14, deps-1, gtf-2H3, Y119C1A.1, dut-1, tdpt-1, polq-1, vps-39, F55A12.5, memi-1, Y50D4C.6, egg-3, lex-1, plk-1,
meg-2, alg-5, C08F8.3, msh-6, bath-2, W05F2.6, zwl-1, hop-1, nefr-1, rtel-1, rga-3, F23D12.2, lotr-1, mex-6, pole-1, msh-2, R119.1, isw-1, W06B4.1, nemp-1, meg-4, sin-3, K09E3.7, air-1, rcor-1,
Y54G2A.12, wdr-5.3, F26A1.1, slfl-3, har-2, H31G24.3, gla-3, cyb-2.2, duo-1, sun-1, rpap-2, rad-51, tbc-2, smc-5, H04D03.2, ZK973.1, mre-11, ima-1, aka-1, ima-2, gld-3, ifet-1, T22D1.5, tim-1, rpb-3,
puf-5, lin-54, C49F5.6, zim-3, wago-1, ntl-2.2, C13G5.2, ztf-8, htp-3, ufd-3, B0261.7, snpc-4, fsn-1, C16C8.12, rad-54.L, Y14H12B.2, T11G6.5, icp-1, rmh-1, mop-25.3, oops-1, C17G10.1, snpc-1.2, drsh-1, ctnb-1,
F46B6.5, orc-1, eri-1, F41G3.6, pgap-1, hpo-40, scc-1, syp-5, mex-5, apc-1, C50B6.3, cdc-7, ythc-2, hpr-17, F07H5.10, trcs-1, prom-1, wdr-4, T26A5.2, him-17, pash-1, duo-3, asps-1, mut-7, gldr-2,
R05H10.3, spn-4, mes-4, cpna-3, usp-46, citk-2, ulp-1, puf-6, nmy-2, T24D1.2, gon-4, dom-3, C50F2.2, nasp-2, npp-14, xnd-1, zipt-7.1, cdc-25.1, glh-3, supr-1, egc-2, cfp-1, wee-1.3, pold-1, ints-7,
heri-1, mina-1, spd-5, fem-3, glp-1, drp-1, W03C9.2, nse-4, npp-15, F55A11.4, usip-1, dsb-2, asfl-1, C30G12.6, klc-1, tbp-1, hira-1, rpt-1, nos-1, set-24, mip-1, aap-1, F48A11.4, skr-17, R07B7.2

Set: cellular response to ionizing radiation (GO:0071479)
